Disease: ectodermal dysplasia 12
Species: Mus musculus
Database: Alliance of Genome Resources disease annotations
Description: A hypohidrotic ectodermal dysplasia that has material basis in heterozygous mutation in the KDF1 gene on chromosome 1p36.11.
Identifier: DOID:0111652
Synonyms: ECTD12; ectodermal dysplasia 12, hypohidrotic/hair/tooth/nail type; KDF1-RELATED CONDITION
Parent terms: is a autosomal dominant disease; is a hypohidrotic ectodermal dysplasia
Evidence codes: IEA electronic annotation

Associated genes (1):
- Kdf1 (keratinocyte differentiation factor 1): implicated via orthology, IEA based on KDF1 (Hsa)
